# extracellular region (part 6 of 6)

Organism: Homo sapiens
Source: Gene Ontology annotations
Aspect: cellular component
Further genes annotated only to more specific terms: 1539
Evidence codes: EXP inferred from experiment; HDA high-throughput direct assay; IBA biological aspect of ancestor; IC inferred by curator; IDA direct assay; IEA electronic annotation; IGI genetic interaction; IMP mutant phenotype; IPI physical interaction; ISS sequence or structural similarity; NAS non-traceable author statement; TAS traceable author statement

The space external to the outermost structure of a cell. For cells without external protective or external encapsulating structures this refers to space outside of the plasma membrane. This term covers the host cell environment outside an intracellular parasite.

Genes annotated directly, continued:
- SPP2: located in, HDA (part of atrium auricular region; part of myocardium of atrium) PMID:27559042; TAS; IEA
- SPRR2A: is active in, IDA PMID:34735226 | located in, IEA
- SPTBN2: located in, HDA (part of secretion of lacrimal gland) PMID:22664934
- SPX: is active in, IBA | located in, IDA (produced by pancreatic endocrine cell) PMID:17284679; IDA PMID:19193193; IDA PMID:24550067; IEA
- SRGN: located in, IDA PMID:11154222; TAS; IEA
- SRPX2: located in, IDA PMID:22242148; IDA PMID:9864177; IEA
- SSC5D: located in, ISS (part of digestive tract); IEA
- SSH2 (slingshot protein phosphatase 2): located in, HDA (part of secretion of lacrimal gland) PMID:22664934
- SSPOP (SCO-spondin, pseudogene): located in, TAS (part of heart left ventricle) PMID:22261194; IEA
- SST: is active in, IBA | located in, TAS PMID:9437026; TAS; IEA; ISS
- ST8SIA2: located in, IDA PMID:11744634; EXP PMID:9852130; IEA
- ST8SIA4: located in, EXP PMID:9852130; IEA
- STAG3: located in, HDA (part of secretion of lacrimal gland) PMID:22664934
- STATH: is active in, IBA | located in, NAS PMID:1718282; IEA
- STC2: is active in, IBA | located in, HDA (part of colostrum) PMID:16502470; IEA
- STOM: located in, HDA (part of colostrum) PMID:16502470
- STX2: located in, IDA PMID:22226963
- STX4: located in, IDA PMID:22226963
- SULF1: is active in, IBA | located in, NAS PMID:12368295; IDA PMID:19666466; HDA (part of secretion of lacrimal gland) PMID:22664934; IEA
- SULF2: is active in, IBA | located in, NAS PMID:12368295; IMP PMID:30788513; IMP PMID:35294879; IEA
- SUPT20HL2: located in, HDA (part of secretion of lacrimal gland) PMID:23580065
- TAC1: is active in, ISS; IBA | located in, IDA PMID:17101218; IDA PMID:17437961; IDA PMID:17655832; EXP PMID:21314817; 3 more
- TAC3: is active in, IDA PMID:17437961 | located in, TAS PMID:10866201; IDA PMID:17437961; TAS; IEA
- TAC4 (tachykinin precursor 4): is active in, IBA | located in, IDA PMID:17101218; IDA PMID:17437961; IDA PMID:17655832; IEA
- TAFA1: is active in, IBA | located in, IDA PMID:29453251; ISS; IEA
- TAFA3: is active in, IBA | located in, IDA PMID:25595455; IEA
- TAFA4: is active in, IBA | located in, EXP PMID:15028294; EXP PMID:25109685; IDA PMID:29453251; ISS; 1 more
- TAFA5: is active in, IBA | located in, EXP PMID:15028294; IDA PMID:29453251; IEA
- TCN1: is active in, IBA | located in, HDA (part of colostrum) PMID:16502470; TAS; IEA
- TCN2: is active in, IBA; IEA | located in, TAS PMID:1708393; EXP PMID:3782074; IDA PMID:8443384; TAS; 1 more
- TEK: located in, EXP PMID:11806244; IEA
- TENM1: located in, TAS PMID:10341219
- TF: is active in, IDA PMID:37277838; IBA | located in, NAS PMID:14718574; HDA (part of colostrum) PMID:16502470; IGI with TFR2 PMID:18353247; HDA (part of secretion of lacrimal gland) PMID:22664934; 4 more
- TFF3: is active in, IBA | located in, IDA PMID:8454642; TAS
- TFPI: is active in, IBA | located in, IDA PMID:19065458; TAS; IEA
- TFRC: located in, EXP PMID:17081065; IDA PMID:1871153; HDA (part of secretion of lacrimal gland) PMID:22664934; IEA
- TG: is active in, IBA | located in, IDA PMID:11082042; NAS PMID:14718574; EXP PMID:19509106; IDA PMID:8626858; 1 more
- TGFA: is active in, IDA PMID:8702723; IBA; IEA | located in, IDA PMID:12743035; IDA PMID:8702723; TAS; IEA
- TGFB1: is active in, IC PMID:32644293; IBA | located in, EXP PMID:17827158; IDA PMID:19734317; EXP PMID:29483653; TAS; 1 more
- TGFB2: is active in, IBA | located in, IDA PMID:16227582; TAS PMID:2119582; IDA PMID:24263861; EXP PMID:39014191; 2 more
- TGFBI: located in, TAS PMID:1388724; EXP PMID:18450759; IDA PMID:19478074; EXP PMID:26273833; 4 more
- TGFBR2: located in, EXP PMID:34568316; IDA PMID:34568316; IEA
- TGFBR3: located in, HDA (part of colostrum) PMID:16502470; TAS PMID:18184661; TAS; ISS; 1 more
- TGS1 (trimethylguanosine synthase 1): located in, HDA (part of secretion of lacrimal gland) PMID:22664934
- THBS1: located in, EXP PMID:101549; EXP PMID:14568985; HDA (part of colostrum) PMID:16502470; HDA (part of ascending aorta) PMID:20551380; 5 more
- THBS2: located in, HDA (part of saphenous vein) PMID:27068509; TAS; IEA
- THBS4: located in, IDA PMID:12952849; IDA PMID:18802666; TAS; IEA; 1 more
- THPO: is active in, IBA | located in, EXP PMID:32150607; EXP PMID:7822271; IEA
- THSD7A: located in, EXP PMID:22194972; IEA
- TIMM8B (translocase of inner mitochondrial membrane 8 homolog B): located in, HDA (part of secretion of lacrimal gland) PMID:23580065
- TIMP1: located in, NAS PMID:1653055; EXP PMID:3010309; IDA PMID:3903517; TAS; 1 more
- TINAGL1: is active in, IBA | located in, NAS PMID:11170462; IEA
- TLE2: located in, HDA (part of secretion of lacrimal gland) PMID:22664934
- TLR9: located in, NAS PMID:11130078
- TMC8 (transmembrane channel like 8): located in, HDA (part of secretion of lacrimal gland) PMID:22664934
- TMEM119: located in, EXP PMID:37453717; IEA
- TMEM98: located in, IDA PMID:25946230; IEA
- TMPRSS11D: located in, TAS PMID:9565616; IEA
- TMPRSS13: located in, EXP PMID:35796294; IEA
- TMPRSS4: located in, IDA PMID:24434139; IEA
- TMPRSS6: located in, IDA PMID:25156943
- TMSB4X: located in, HDA (part of saphenous vein) PMID:27068509; TAS
- TNC: located in, HDA (part of colostrum) PMID:16502470; HDA (part of ascending aorta) PMID:20551380; HDA (part of saphenous vein) PMID:27068509; TAS; 1 more
- TNF: is active in, IDA (part of keratinocyte) PMID:27830702; IBA | located in, IDA PMID:10443688; IDA PMID:12594207; IDA PMID:18355445; IDA (part of blood serum) PMID:21323571; 5 more
- TNFAIP2: located in, TAS PMID:1374453
- TNFAIP6: is active in, IBA | located in, IDA PMID:1730767; TAS; IEA
- TNFRSF11B: located in, IDA PMID:15516325; NAS PMID:22664871; TAS PMID:9108485; IEA
- TNFRSF1A: located in, NAS PMID:12189246; IDA PMID:13130484; TAS PMID:1698610; TAS; 1 more
- TNFRSF6B: located in, NAS PMID:10318773; TAS; IEA
- TNFSF10: is active in, IDA PMID:21146232; IBA | located in, EXP PMID:14609566; TAS; IEA
- TNFSF11: is active in, IBA | located in, NAS PMID:10708588; NAS PMID:9568710; TAS; IEA
- TNFSF12: is active in, IBA | located in, TAS PMID:21525013; TAS; IEA
- TNFSF4: is active in, IBA | located in, IDA PMID:17166734
- TNXB: located in, HDA (part of ascending aorta) PMID:20551380; HDA (part of saphenous vein) PMID:27068509; IEA
- TOR2A: located in, IDA PMID:12910263; IEA
- TPI1: located in, HDA (part of colostrum) PMID:16502470; HDA (part of secretion of lacrimal gland) PMID:22664934; HDA (part of secretion of lacrimal gland) PMID:23580065
- TPO: is active in, IBA | located in, HDA (part of secretion of lacrimal gland) PMID:22664934
- TPSAB1: is active in, IBA | located in, HDA (part of ascending aorta) PMID:20551380; HDA (part of saphenous vein) PMID:27068509; TAS; IEA
- TPT1: located in, IDA PMID:15319436; TAS PMID:7542803
- TREM1: is active in, IDA PMID:26561551 | located in, EXP PMID:26561551; IEA
- TRH: is active in, IDA PMID:11297590 | located in, TAS; IEA
- TRIM75: located in, HDA (part of secretion of lacrimal gland) PMID:22664934
- TSLP: is active in, IDA PMID:35321112; IBA | located in, IDA PMID:11418668; IMP PMID:11480573; IDA PMID:17242164; IDA PMID:24850429; 2 more
- TST: located in, HDA (part of secretion of lacrimal gland) PMID:23580065
- TTBK2: located in, HDA (part of secretion of lacrimal gland) PMID:22664934
- TTR (transthyretin): is active in, IBA; IEA | located in, NAS PMID:14718574; HDA (part of colostrum) PMID:16502470; TAS; IEA
- TUFT1: located in, NAS PMID:12489194; ISS; IEA
- TUT4: located in, HDA (part of secretion of lacrimal gland) PMID:22664934
- TXLNA: located in, NAS PMID:8327514
- TXN: located in, IDA PMID:1332947; IEA
- TXNDC16: located in, EXP PMID:25122923; IEA
- UACA: located in, NAS PMID:11162650
- UBA52: located in, HDA (part of colostrum) PMID:16502470
- UBB: located in, HDA (part of colostrum) PMID:16502470
- UBC: located in, HDA (part of colostrum) PMID:16502470
- UBN2: located in, HDA (part of secretion of lacrimal gland) PMID:23580065
- UCN: is active in, ISS | located in, TAS; IEA
- UCN2: is active in, IBA; IEA | located in, IDA PMID:11329063; TAS; IEA
- UCN3: is active in, IDA PMID:11329063; IBA; IEA | located in, TAS; IEA
- ULBP2: is active in, IBA | located in, EXP PMID:11444831; IDA PMID:18676862; TAS; IEA
- UMOD: is active in, IBA; IEA | located in, EXP PMID:18375198; EXP PMID:19005207; EXP PMID:26673890; EXP PMID:26811476; 3 more
- USPL1: located in, HDA (part of secretion of lacrimal gland) PMID:22664934
- UTP11: located in, IDA PMID:11860508
- UTS2: is active in, IBA | located in, TAS PMID:10499587; TAS; IEA
- VASH1: located in, IDA PMID:15467828; EXP PMID:16707096; IDA PMID:20133819; IDA PMID:20736312; 2 more
- VASH2: located in, EXP PMID:20736312; IEA
- VASN: located in, IDA PMID:15247411; IDA PMID:21170088; IEA
- VCAM1: is active in, IBA | located in, EXP PMID:12878595; EXP PMID:36127634; IDA PMID:9290466; IEA
- VCAN: located in, HDA (part of ascending aorta) PMID:20551380; IDA PMID:25122765; EXP PMID:25326458; HDA (part of saphenous vein) PMID:27068509; 2 more
- VEGFA: is active in, IBA | located in, EXP PMID:11563986; EXP PMID:11731620; EXP PMID:15896327; IDA PMID:16490744; 4 more
- VEGFB: is active in, IBA | located in, IDA PMID:12881472; IDA PMID:8637916; TAS; IEA
- VEGFC: is active in, IBA | located in, EXP PMID:9233800; TAS; IEA
- VEGFD: is active in, IBA | located in, TAS PMID:9479493; TAS; IEA
- VGF: is active in, IBA | located in, IDA PMID:15706611; EXP PMID:19194657; IEA
- VIP (vasoactive intestinal peptide): is active in, IDA PMID:36385145; IDA PMID:8933357 | located in, TAS; IEA
- VSTM2L: located in, IDA PMID:21393573; IEA
- VTN: located in, NAS PMID:14718574; HDA (part of colostrum) PMID:16502470; IDA PMID:1695900; TAS PMID:2418831; 4 more
- VWA1 (von Willebrand factor A domain containing 1): located in, HDA (part of colostrum) PMID:16502470; IEA
- VWA2: located in, IDA PMID:14506275; IEA
- VWC2: is active in, IBA | located in, IEA; ISS PMID:17400546
- VWF: located in, IDA PMID:10887119; NAS PMID:14718574; HDA (part of saphenous vein) PMID:27068509; TAS; 1 more
- WFDC1: is active in, IBA | located in, NAS PMID:10967136; IEA
- WFDC2: is active in, IBA | located in, TAS PMID:1686187; IEA
- WFIKKN2: is active in, IBA | located in, IDA PMID:12595574; IEA
- WNT1: is active in, IBA | located in, EXP PMID:26902720; TAS; IEA
- WNT10A: is active in, IBA | located in, EXP PMID:26902720; TAS; IEA
- WNT10B: is active in, IBA | located in, NAS PMID:15135146; EXP PMID:26902720; TAS; IEA
- WNT16: is active in, IBA | located in, IDA PMID:10500199; TAS; IEA
- WNT2: is active in, IBA | located in, IDA PMID:19038973; EXP PMID:20018874; NAS PMID:2971536; TAS; 1 more
- WNT2B: is active in, IBA | located in, NAS PMID:15135146; EXP PMID:26902720; TAS; IEA
- WNT3: is active in, IBA | located in, TAS PMID:18313787; EXP PMID:26902720; TAS; IEA
- WNT3A: is active in, IBA | located in, EXP PMID:24841207; IDA PMID:26902720; TAS; IEA; 1 more
- WNT4 (Wnt family member 4): is active in, IBA | located in, IDA PMID:16959810; TAS; IEA
- WNT5A (Wnt family member 5A): is active in, IBA | located in, IDA PMID:18703641; IDA PMID:19048125; IDA PMID:20034610; TAS (adjacent to plasma membrane) PMID:25424568; 3 more
- WNT5B: is active in, IBA | located in, NAS PMID:15135146; TAS; IEA
- WNT7A: is active in, IBA | located in, EXP PMID:26902720; TAS; IEA
- WNT7B: is active in, IBA | located in, EXP PMID:26902720; TAS; IEA
- WNT8A: colocalizes with, ISS | is active in, IBA | located in, EXP PMID:26902720; TAS; IEA
- WNT9A: is active in, IBA | located in, EXP PMID:26902720; TAS; IEA
- WNT9B: is active in, IBA | located in, EXP PMID:26902720; TAS; IEA
- XDH: is active in, IBA | located in, HDA (part of colostrum) PMID:16502470; IEA
- XYLT1: located in, IDA PMID:11087729; EXP PMID:16571645; IEA
- XYLT2: located in, EXP PMID:17189265; IDA PMID:25748573; IEA
- YARS1: located in, TAS PMID:10102815
- YBX1: located in, EXP PMID:19483673; TAS; IEA
- YWHAZ: located in, HDA (part of colostrum) PMID:16502470; HDA (part of secretion of lacrimal gland) PMID:23580065
- ZBED3: located in, IDA PMID:24283382; IEA
- ZFC3H1: located in, HDA (part of secretion of lacrimal gland) PMID:22664934
- ZG16: located in, IDA PMID:17307141
- ZG16B: is active in, IBA | located in, HDA (part of colostrum) PMID:16502470; IDA PMID:19302292; HDA (part of secretion of lacrimal gland) PMID:22664934; HDA (part of secretion of lacrimal gland) PMID:23580065; 2 more
- ZNF446: located in, HDA (part of secretion of lacrimal gland) PMID:22664934
- ZNF649: located in, HDA (part of secretion of lacrimal gland) PMID:23580065
- ZP3: located in, IMP PMID:19246320; TAS
- ZSWIM5: located in, HDA (part of secretion of lacrimal gland) PMID:22664934

Genes annotated directly: located in, IEA (492):
A0A0G2JRQ6, A0A0J9YW62, A0A0J9YWU9, A0A0J9YY99, A0AAG2SVT6, A0AAG2SWI5, A0AAG2SXZ4, A0AAG2TU05, A0AAG2TV02, A0AAG2TVE0, A8MTW9, A8MUN3, AADACL2, ABCB6, ABHD15, ACP5, ACP7, ADAM12, ADAM23, ADAM28, ADAMDEC1, ADAMTS15, ADAMTS20, ADAMTS9, ADAMTSL2,
ADCY10, ADGRE3, ADGRE4P, ADGRE5, ADNP, ADPGK, ADPRH, AFP, ANGPTL5, ANGPTL6, ANTXR2, APOL2, APOL3, APOL5, APOL6, APOLD1, APOLTP, AQP4, ARSF, ARSJ, ART5, ASGR1, B3GAT1, BAG6, BAGE,
BAGE2, BAGE3, BAGE4, BAGE5, BPIFA3, BPIFA4P, BPIFB3, BPIFB4, BPIFB6, BRINP2, BRINP3, BTBD17, C14orf93, C15orf61, C16orf89, C17orf67, C18orf54, C1orf54, C1orf56, C1QBP, C2orf66, C3P1, C5orf46, CA11, CABYR,
CCDC126, CCDC39, CCDC40, CCER2, CD160, CD163L1, CD164, CD2, CD200R1, CD209, CD300LD-AS1, CD34, CD40, CD8B, CDCP1, CECR9, CELF2-AS1, CES1P1, CES4A, CES5A, CFAP53, CGREF1, CHST9, CLCA1, CLCA2,
CLCA4, CLEC19A, CLEC4M, CLPSL1, CLPSL2, CNPY4, CNTNAP3, COL23A1, CORIN, CPAMD8, CPXM2, CRB1, CRB2, CRELD2, CRIM1, CRLF2, CSF2RA, CSF3R, CST11, CST6, CSTL1, CXCL14, CYB5D2, DEAF1, DEFB104A,
DEFB105A, DEFB106A, DEFB107A, DEFB108A, DEFB108B, DEFB109C, DEFB112, DEFB113, DEFB115, DEFB116, DEFB119, DEFB121, DEFB123, DEFB124, DEFB125, DEFB126, DEFB127, DEFB128, DEFB129, DEFB134, DEFB135, DHRS11, DHRS13, DHRS4L2, DIPK2B,
DNAAF1, DNAAF11, DNAAF19, DNAAF2, DNAAF4, DNAJB11, DNASE1L2, DNASE2B, DSC3, DSCAM, EDDM13, EDDM3B, EFNA4, EMCN, ENOX1, ENOX2, ENPP5, EPCIP, EPHA10, ERP29, ESM1, EXOC3-AS1, EXTL2, FAM180A, FAM180B,
FAM237B, FAM24A, FAM24B, FAS, FBLN7, FBP1, FCAR, FCGBP, FDCSP, FGFBP2, FGFR2, FGFR3, FGFR4, FIBIN, FLT4, FNDC1, FNDC7, FOLR1, GABBR1, GALNT1, GALP, GATD1, GBA1, GFER, GFOD1,
GFRA1, GLT1D1, GNAS, GNPTG, GPT, GPX6, GREP1, HCG22, HEG1, HHIP, HHIPL2, HHLA1, HMCN1, HMCN2, HMSD, HNRNPA2B1, HSD11B1L, HTRA3, HTRA4, ICOS, IGF2R, IGHV1OR15-1, IGHV1OR15-9, IGHV1OR21-1, IGHV2OR16-5,
IGHV3OR15-7, IGHV3OR16-10, IGHV3OR16-12, IGHV3OR16-13, IGHV3OR16-17, IGHV3OR16-8, IGHV3OR16-9, IGHV4OR15-8, IGIP, IGKV1OR2-108, IGKV3OR2-268, IGLL5, IGLON5, IGSF1, IL15RA, IL17B, IL17RB, IL17RE, IL17REL, IL1R1, IL1R2, IL1RAP, IL33R, IL4R, IL7R,
INSL6, IRAK4, IRX2-DT, ISM1, ISM2, ITFG1, ITGBL1, ITIH5, ITIH6, IZUMO4, KCNJ5-AS1, KDR, KIR3DX1, KMO, LCN10, LCN15, LCN6, LCN8, LEPR, LGALS4, LIFR, LILRA2, LILRA3, LILRB1, LINC00305,
LINC03122, LNPEP, LOC102724971, LOC107983985, LPAL2, LRCOL1, LUZP2, LY6G5B, LY6G5C, LY86, LYPD6, LYZL1, LYZL2, MAN2A1, MATN2, MEGF6, MET, METTL24, MGP, MMP21, MT3, MTCL1, MTCL3, MUC15, MUC16,
MUC17, MUC19, MUC20, MUC6, MUC7, MUCL1, MUSTN1, NBPF26, NCAM1, NEK10, NETO1, NGRN, NOTCH2NLR, NPHP3, NPIPB15, NPIPB7, NPTX2, NRCAM, NSUN2, NTN3, NTN5, NXPE1, NXPE3, NXPE4, NXPH1,
NXPH2, NXPH3, NXPH4, OBSCN, ODAD4, ODAPH, OFD1, OLR1, OOSP1, OOSP3, OOSP4A, OOSP4B, OTOG, OTOGL, OTOR, OTOS, OVCH1, OVOS1P, PAMR1, PAPLN, PATE1, PATE3, PCDHA1, PCDHA10, PCDHA6,
PCOLCE2, PDCD1LG2, PDCD6IP, PDGFRL, PDZD11, PGA3, PGA4, PGA5, PILRA, PINLYP, PKD1, PKD1L1-AS1, PKD2, PLA2G12B, PLA2G2C, PLAC1, PLAC9, PLGLA, PLGLB1, PNLIPRP3, PRB1, PRB2, PRF1, PRLR, PRNT,
PRO2829, PRR27, PRSS12, PRSS23, PRSS27, PRSS35, PRSS38, PRSS51, PRSS53, PRXL2A, PSAPL1, PSG11, PSG2, PSG3, PSG4, PSG5, PSG7, PSG8, PSG9, PSORS1C2, PTPRG, PTPRJ, PTPRZ1, PTX4, PYY2,
Q6ZRU5, RBAKDN, RFX3, RLN1, RNASE1, RNASE10, RNASE11, RNASE12, RNASE13, RNASE9, ROPN1L, RSPRY1, SBSN, SCGB1C1, SCGB2B2, SCGN, SCPEP1, SEMA3B, SEMA3G, SERPINH1, SFTA2, SIGLEC1, SIGLEC10, SIGLEC6, SIRPD,
SLAMF1, SMPD3, SOFU1, SPA17, SPACA3, SPACA5, SPAG11A, SPAG17, SPATA20, SPATA6, SPEF2, SPINK13, SPINK2, SPINK4, SPINK8, SPINT3, SPINT4, SPON2, SSBP3-AS1, SSC4D, ST14, ST3GAL1, ST3GAL2, ST3GAL3, ST3GAL4,
STRCP1, STX1A, SUSD4, TBC1D15, TCTN1, TGM4, THEM6, THNSL2, THSD1, TIMD4, TIMP4, TMEM25, TMPRSS11A, TMPRSS11B, TMPRSS11E, TMPRSS11F, TMX1, TNFRSF18, TNFRSF1B, TNFRSF25, TREM2, TREML4, TUB, TULP1, TULP2,
TULP3, UNQ6126/PRO20091, UNQ6190/PRO20217, UNQ6494/PRO21346, UNQ9165/PRO28630, USH2A, VSTM1, VWA3A, VWA5B1, VWA7, VWCE, WFDC6, WFDC8, ZNF22-AS1, ZNF653, ZPBP, ZPBP2

Genes annotated directly: is active in, IBA | located in, IEA (160):
CDSN, VWC2L, LEFTY1, CCL8, C1QL4, BMP3, SERPINB4, OLFML1, PGLYRP4, PF4V1, SERPINB11, VMO1, OBP2B, WFDC10A, ADM5, SERPINB10, GDF7, SERPINB7, C1QTNF9, BSPH1, SEMA3C, C1QL1, PYY3, PRSS48, SPINK7,
C1QL3, OBP2A, WIF1, REG1B, R3HDML, C1QTNF9B, STC1, LTA, KLK9, DEFB109B, CR1L, TWSG1, SERPINA9, CKM, WFDC11, CST8, VWDE, DMKN, DEFB114, RNASE8, SERPINB8, BMP8A, IFNE, EGFL8, CSH2,
METRN, PRRG1, FSTL5, ELSPBP1, PRRG4, CCL4L1, FAM3A, GLIPR1, CFC1B, GKN2, WFDC10B, TNFSF14, C1QTNF3, KCP, RETNLB, GDF9, WFDC9, DEFB110, GDF1, SEMA3D, ITLN2, WFDC3, CSHL1, CST9L, SERPINA12,
PAM, CRISPLD1, QSOX2, INS-IGF2, TACSTD2, WFIKKN1, PRSS58, GPC4, CLUL1, AMY2B, IGFL4, C1QTNF7, UMODL1, TNFSF15, PRRG2, DKK4, SERPINI2, FSTL4, CCL18, GDF11, TFF2, WFDC12, SCGB1D4, KLK15, CLEC3A,
OLFML2B, OLFML3, LOXL4, C1QTNF6, C1QTNF2, WFDC5, DEFB131B, CFC1, CPA5, FETUB, HPGD, PRSS3P2, CCN1, PRSS47P, CREG2, DEFB133, CGB2, DEFB130B, UNQ5830/PRO19650/PRO19816, WFDC13, SCGB2A2, SPINK14, SERPINB12, LCN9, BMP15,
TPSB2, GPC6, OLFM3, PRSS54, SERPINE3, TFPI2, PRSS33, TPSD1, GLIPR2, REG1A, PRSS37, CGB1, AGER, GKN3P, CBLN3, SERPINA2, PRSS29P, KAZALD1, IFNW1, CPXM1, REG4, SERPINB13, DEFB130A, SERPINB5, RAET1E,
SERPINA11, MST1L, CDNF, PRRG3, GPC2, C1QL2, SERPINA13P, ICAM4, LYG1, TMEFF2

Genes annotated directly: is active in, IBA (92):
MMP23B, CELA3B, CR2, FZD9, TAFA2, H2BC15, FAM151A, ICAM5, ICAM3, CTSO, GLIPR1L2, H2BC26, CD1A, CTSF, CD46, PRSS56, CUZD1, ICAM2, EPCAM, H2BC20P, MMP28, SMOC1, CPA6, CR1, TPSG1,
CELA3A, CMTM1, ULBP1, GZMH, ZPLD1, MMP26, PIK3IP1, H2BC5, H2BC9, ASPN, FAM151B, CD1C, HLA-A, MOXD1, MICB, HLA-B, H2BC3, ULBP3, OIT3, FCGRT, MOXD2P, PPT2, CRIPTO3, S100A14, CILP2,
CD1D, ADAM15, MMP15, HLA-H, FZD10, LXN, LVRN, LRRTM2, CPO, A0A2R8Y747, MMP25, PLBD2, NPEPPS, PRSS45P, CD1E, H2BC17, H2BC13, BRICD5, TRHDE, DDTL, MMP17, ASTL, MMP24, SELL, PRSS42P,
NPEPPSP1, CD1B, MMP16, KLK1, PODNL1, TINAG, CPD, LTB, HLA-F, EYS, ENPEP, GPC3, H2BC18, OVGP1, H2BC14, H2BC19P, LOC102723971

Genes annotated directly: located in, ISS; IEA (51):
ACRBP ADISSP AMTN ASAH2 DEFB136 DPYSL3 EXT2 FNDC4 GARS1 GASK1A HYAL3 KIRREL3 LAG3 LIPF LRP8 LRRC17 LYZL4 MDFIC MGAT4A MTRNR2L1 MTRNR2L10 MTRNR2L11 MTRNR2L12 MTRNR2L13 MTRNR2L2
MTRNR2L3 MTRNR2L4 MTRNR2L5 MTRNR2L6 MTRNR2L7 MTRNR2L8 MTRNR2L9 NPC1 OAS1 OC90 OTOL1 OVCH2 PKHD1 PLAUR SCG5 SCGB1C2 SCPPPQ1 SMIM20 SPACA7 ST6GAL1 SVBP SVEP1 TSKU TSPEAR VSTM2A
VSTM4

Genes annotated directly: located in, TAS (291):
ACAA1, ACAN, ACLY, ACR, ACTN2, ACTR10, ACTR1B, ACTR2, ADAMTS14, ADAMTS2, AGL, AGRN, ALDOC, ALPG, ALPI, AMPD3, ANXA5, APAF1, APEH, APOOL, APRT, ARHGAP45, ARHGAP9, ARMC8, ARPC5,
ARSA, ARSB, ART3, ART4, ATG7, BIN2, BRPF3, BST1, C1orf35, CAB39, CALM1, CALML5, CAND1, CANT1, CAP1, CAPN1, CAPZA1, CAPZA2, CCT2, CCT8, CD52, CDA, CDC37L1, CDH11, CEACAM5,
CEACAM7, CEP290, CNN2, CNTN3, CNTN5, COL10A1, COL11A1, COL13A1, COL16A1, COL17A1, COL19A1, COL21A1, COL22A1, COL24A1, COL26A1, COL27A1, COL28A1, COL4A2, COL4A3, COL4A4, COL4A5, COL4A6, COL5A2, COL6A6, COL8A1,
COL8A2, COL9A1, COL9A2, COL9A3, COMMD3, COMMD9, COTL1, CPPED1, CRACR2A, CSNK2B, CSPG4, CTSA, CYB5R3, CYFIP1, CYRIB, DBNL, DDX3X, DERA, DMP1, DNAJC3, DNASE1L1, DOCK2, DSN1, DSPP, DYNC1H1,
DYNLT1, EEF2, EFEMP2, ELN, EPHB1, EPHB3, EPHB4, ERBB4, ERP44, F2R, F2RL2, F2RL3, FAF2, FERMT3, FGR, FLG2, FLNA, FRK, FTH1, FTL, FUCA1, FURIN, GALNS, GCA, GHDC,
GM2A, GMFG, GNS, GOLGA7, GPIHBP1, GTPBP2, GYG1, H3-3A, H3C1, H3C13, H4C1, HABP4, HAPLN1, HEBP1, HEBP2, HK3, HRNR, HSP90AA1, HSP90B1, HSPA1B, HSPA6, HUWE1, HYOU1, IDH1, IMPDH1,
IMPDH2, IST1, IZUMO1R, JUP, KCMF1, KPNB1, LAMA2, LAMA3, LAMB2, LAMB3, LAMC2, LAMC3, LRP6, LRRC7, LSAMP, LTA4H, LY6D, LY6E, LY6G6C, LY6G6D, LY6H, LYPD1, LYPD2, LYPD4, LYPD5,
LYPD6B, MAGED2, MAPK1, MAPK14, MATN1, MDGA2, MFAP2, MFAP3, MFAP5, MNDA, MVP, NAPRT, NEGR1, NEU1, NFKB1, NGFR, NHLRC2, NID1, NIT2, NLN, NME2, NOTCH1, NOTCH4, NTM, NTNG1,
NTNG2, OLA1, OPCML, OPTC, OTOA, PA2G4, PADI2, PAFAH1B2, PDAP1, PDXK, PFKL, PGAM1, PGM1, PGM2, PKM, PLAC8, PLEK, PLEKHO2, PLET1, PNP, POTEKP, PPIE, PRDX4, PRG3, PRKCD,
PRND, PRSS41, PSCA, PSMA2, PSMA5, PSMB1, PSMB7, PSMC2, PSMC3, PSMD1, PSMD11, PSMD12, PSMD13, PSMD14, PSMD2, PSMD3, PSMD6, PSMD7, PTGES2, PTPN6, PYGB, PYGL, RAB27A, RECK, ROCK1,
RTN4RL1, RTN4RL2, S100A1, S100P, SCCPDH, SPACA4, SPRN, SPTAN1, SRP14, STK11IP, STXBP2, TAGLN2, TEX264, THY1, TIMP3, TLN1, TMT1A, TNR, TOLLIP, TOR4A, TRAPPC1, TTN, TUBA4A, TUBB, TUBB4B,
TXNDC5, UNC13D, VAT1, VCL, VCP, VNN1, VNN2, VTI1B, WDR1, XPNPEP2, XRCC5, XRCC6, YPEL5, ZP1, ZP2, ZP4

Genes annotated directly: is active in, IBA | located in, TAS; IEA (73):
- CCL16 (C-C motif chemokine ligand 16)
- CCL19 (C-C motif chemokine ligand 19)
- CCL21 (C-C motif chemokine ligand 21)
- CCL23 (C-C motif chemokine ligand 23)
- CCL25 (C-C motif chemokine ligand 25)
- CCL3L1 (C-C motif chemokine ligand 3 like 1)
- CFHR2 (complement factor H related 2)
- CFHR4 (complement factor H related 4)
- CHRDL1 (chordin like 1)
- CRISPLD2 (cysteine rich secretory protein LCCL domain containing 2)
- CSH1 (chorionic somatomammotropin hormone 1)
- CXCL5 (C-X-C motif chemokine ligand 5)
- CXCL6 (C-X-C motif chemokine ligand 6)
- EDIL3 (EGF like and discoidin domains 3)
- FGF19 (fibroblast growth factor 19)
- FGF7 (fibroblast growth factor 7)
- FLT3LG (fms related receptor tyrosine kinase 3 ligand)
- GDF5 (growth differentiation factor 5)
- GH2 (growth hormone 2)
- GIP (gastric inhibitory polypeptide)
- GPC5 (glypican 5)
- GREM2 (gremlin 2, DAN family BMP antagonist)
- HEXB (hexosaminidase subunit beta)
- HPR (haptoglobin-related protein)
- IFNA10 (interferon alpha 10)
- IFNA14 (interferon alpha 14)
- IFNA16 (interferon alpha 16)
- IFNA17 (interferon alpha 17)
- IFNA21 (interferon alpha 21)
- IFNA4 (interferon alpha 4)
- IFNA5 (interferon alpha 5)
- IFNA6 (interferon alpha 6)
- IFNA8 (interferon alpha 8)
- IFNL2 (interferon lambda 2)
- IFNL3 (interferon lambda 3)
- IGFBP4 (insulin like growth factor binding protein 4)
- IGFBP6 (insulin like growth factor binding protein 6)
- LCN12 (lipocalin 12)
- LEFTY2 (left-right determination factor 2)
- LGI4 (leucine rich repeat LGI family member 4)
- LHB (luteinizing hormone subunit beta)
- MELTF (melanotransferrin)
- NPFF (neuropeptide FF-amide peptide precursor)
- NRG2 (neuregulin 2)
- NTF3 (neurotrophin 3)
- PAPPA2 (pappalysin 2)
- PDGFD (platelet derived growth factor D)
- PGF (placental growth factor)
- PGLYRP2 (peptidoglycan recognition protein 2)
- PGLYRP3 (peptidoglycan recognition protein 3)
- PI3 (peptidase inhibitor 3)
- PLAT (plasminogen activator, tissue type)
- PON2 (paraoxonase 2)
- PON3 (paraoxonase 3)
- PPBP (pro-platelet basic protein)
- PRL (prolactin)
- PROCR (protein C receptor)
- PROZ (protein Z, vitamin K dependent plasma glycoprotein)
- SERPINA10 (serpin family A member 10)
- SERPINB2 (serpin family B member 2)
- SERPINB3 (serpin family B member 3)
- SFTPC (surfactant protein C)
- TECTB (tectorin beta)
- TFF1 (trefoil factor 1)
- TLL1 (tolloid like 1)
- TLL2 (tolloid like 2)
- TNFSF13 (TNF superfamily member 13)
- TNFSF13B (TNF superfamily member 13b)
- TSHB (thyroid stimulating hormone subunit beta)
- WNT11 (Wnt family member 11)
- WNT6 (Wnt family member 6)
- WNT8B (Wnt family member 8B)
- XCL2 (X-C motif chemokine ligand 2)

Genes annotated directly: located in, TAS; IEA (77):
CNTN4, PDYN, TMPRSS2, TIMP2, CAT, ABO, IL25, LAIR2, RLN2, TECTA, CLPS, NTS, PM20D1, MMP1, INSL5, KITLG, NRN1, CD55, DPP7, PROK1, QRFP, GUCA2B, CTRB2, LIPM, NHLRC3,
ISLR, IFNA1, GPX5, CXCL11, GLB1, OSCAR, EPHB6, PLA2G7, GDI2, NRN1L, PSG1, UTS2B, BPIFB2, CTRB1, ADAMTS13, QPCT, PYCARD, RLN3, NOTCH3, FOLR3, LEAP2, CD109, FOLR2, VPREB1, APOM,
MSLN, THBS3, LGI2, FCGR3B, ENDOD1, COL11A2, COL20A1, ECM1, ALAD, SFTPB, CEMIP, LIPK, NOTCH2, MLN, C6orf120, ALPL, PTH2, NPB, VPREB3, ADAMTS5, NMS, FGL2, LIPN, APOC4, MDK,
PRLH, SPINK9

Genes annotated directly: located in, TAS; ISS; IEA (7):
RELN, TEX101, FABP5, NOTUM, MATN3, GSDMD, PCYOX1L

Genes annotated directly: is active in, IBA | located in, ISS; IEA (19):
CBLN1, CBLN2, CBLN4, CELA1, CLEC18B, CLEC18C, CPB1, CPE, EGFL7, ERFE, FLRT1, FLRT2, FLRT3, GLDN, NELL1, NELL2, NICOL1, OLFM1, OLFML2A

Genes annotated directly: is active in, IBA | located in, TAS; IEA; ISS (8):
CCL27 DEFA4 GNRH1 GNRH2 RETN SCT TGFB3 XCL1

Genes annotated directly: is active in, IBA | located in, TAS; ISS; IEA (6):
KLK8, LYPD8, NMB, PLA1A, REG3G, SPINK6

Genes annotated directly: is active in, IBA | located in, TAS (13):
- CPM (carboxypeptidase M)
- CTSV (cathepsin V)
- CTSW (cathepsin W)
- EPX (eosinophil peroxidase)
- HGF (hepatocyte growth factor)
- KERA (keratocan)
- KLK2 (kallikrein related peptidase 2)
- MMP11 (matrix metallopeptidase 11)
- MMP19 (matrix metallopeptidase 19)
- NID2 (nidogen 2)
- OMD (osteomodulin)
- PRSS21 (serine protease 21)
- RAET1L (retinoic acid early transcript 1L)

Genes annotated directly: is active in, IEA (4):
- ANKH (ANKH inorganic pyrophosphate transport regulator)
- MME (membrane metalloendopeptidase)
- PRCP (prolylcarboxypeptidase)
- PREP (prolyl endopeptidase)

Genes annotated directly: is active in, IBA | located in, IEA; ISS (6):
BMP5 BPIFC CCN3 DRAXIN GDF10 GLIPR1L1

Shown not to apply (3):
- FURIN : located in, IDA PMID:10567353
- PNLIPRP1 : located in, IDA PMID:19824014
- MIR221 : located in, HDA PMID:18766170

Complexes and other annotated entities (19):
- Interleukin-26 complex: located in, NAS PMID:30809226
- hsa-miR-6087: located in, HDA (part of blood plasma) PMID:26646931
- hsa-miR-7-5p: located in, HDA (part of blood plasma) PMID:18766170
- hsa-miR-146b-3p: located in, HDA (part of blood plasma) PMID:26646931
- Osteoprotegerin complex: located in, NAS PMID:22664871
- Amyloid-beta protein 42 oligomeric complex: located in, IDA (adjacent to neuron; part of cerebral cortex; adjacent to neuron; part of cerebellum; adjacent to neuron) PMID:15537891
- Complement C1 complex: located in, NAS PMID:28104818
- Heparanase complex: located in, IMP PMID:12773484
- hsa-miR-146b-5p: located in, IDA (part of blood plasma; produced by platelet) PMID:26646931
- hsa-miR-155-5p: located in, HDA (part of blood plasma) PMID:26646931
- hsa-miR-224-5p: located in, HDA (part of blood plasma) PMID:26646931
- Hsa-Mir-26-P2_3p* (star (passenger)): located in, HDA (part of blood plasma) PMID:26646931
- Interleukin-10 complex: located in, IPI PMID:33737461
- hsa-miR-23b-3p: located in, HDA (part of blood plasma) PMID:26646931
- Complement component C1q complex: located in, IDA PMID:18250442
- Glycodelin complex: located in, IPI PMID:25422905
- Fibrinogen complex: located in, IDA (part of blood serum) PMID:25789245
- Interleukin-23 complex: is active in, IDA PMID:1673147
- Interleukin-27 complex: located in, IPI PMID:35579417

Identifier: GO:0005576
Synonyms: extracellular
Parent terms: is a cellular anatomical structure
Child terms with annotated genes: external encapsulating structure (575); hyaluranon cable (2); synaptic cleft (29); extracellular organelle (2280); mucus layer (6); blood microparticle (146); perivitelline space (1); perisynaptic space (1); extracellular protein-containing complex (153)
